Organism: Homo sapiens
Source: DisGeNET, curated associations
Class: Disease or Syndrome

Associated genes (28):
- LEP (leptin): score 0.70; CTD; 1 papers
- CCL2 (C-C motif chemokine ligand 2): score 0.56; CTD; 1 papers
- INSR (insulin receptor): score 0.50; CTD; 2 papers
- MC4R (melanocortin 4 receptor): score 0.48; CTD; 1 papers
- LEPR (leptin receptor): score 0.42; CTD; 7 papers
- GCG (glucagon): score 0.40; CTD; 1 papers
- GLUD1 (glutamate dehydrogenase 1): score 0.40; CTD; 1 papers
- INS (insulin): score 0.40; CTD; 4 papers
- IRS1 (insulin receptor substrate 1): score 0.40; CTD; 1 papers
- TNF (tumor necrosis factor): score 0.40; CTD; 1 papers
- UCP2 (uncoupling protein 2): score 0.37; GENOMICS_ENGLAND; 1 papers
- PTPN1 (protein tyrosine phosphatase non-receptor type 1): score 0.35; CTD; 1 papers
- NOS3 (nitric oxide synthase 3): score 0.34; CTD; 1 papers
- GPX1 (glutathione peroxidase 1): score 0.32; CTD; 2 papers
- FOXA2 (forkhead box A2): score 0.32; GENOMICS_ENGLAND; 1 papers
- FANCC (FA complementation group C): score 0.31; CTD; 1 papers
- FBN1 (fibrillin 1): score 0.31; CTD; 1 papers
- CD163 (CD163 molecule): score 0.31; CTD; 1 papers
- CD40 (CD40 molecule): score 0.30; CTD; 1 papers
- CD68 (CD68 molecule): score 0.30; CTD; 1 papers
- COL3A1 (collagen type III alpha 1 chain): score 0.30; CTD; 1 papers
- TSC22D3 (TSC22 domain family member 3): score 0.30; CTD; 1 papers
- FANCA (FA complementation group A): score 0.30; CTD; 1 papers
- FCGR3B (Fc gamma receptor IIIb): score 0.30; CTD; 1 papers
- HMOX1 (heme oxygenase 1): score 0.30; CTD; 1 papers
- ITGAM (integrin subunit alpha M): score 0.30; CTD; 1 papers
- MRC1 (mannose receptor C-type 1): score 0.30; CTD; 1 papers
- NEIL1 (nei like DNA glycosylase 1): score 0.30; CTD; 1 papers

Disease: Hyperinsulinism
UMLS: C0020459
